Organism: Homo sapiens
Source: Harmonizome dataset HMDB Metabolites of Enzymes
Set type: metabolite
Association: protein-metabolite associations by manual literature curation
Measurement: association by literature curation

Genes (34):
APOA1 APOA4 APOA5 APOB APOC3 APOE CD36 CEL CES1 CETP CPT1A CPT1B CPT2 DGAT1 DGAT2 LIPA LIPC LIPE LIPF LIPG LPL MGLL MOGAT1 MOGAT2 MOGAT3
MTTP P4HB PLB1 PNLIP PNLIPRP1 PNLIPRP2 PNPLA3 PNPLA4 SLC27A1

Gene list: TG(16:0/18:3(9Z,12Z,15Z)/22:1(13Z))
Link: http://www.hmdb.ca/metabolites/HMDB44484
